FOLR1 (Homo sapiens): relations recorded in MSigDB transcription factor motif sets

FOLR1 has its expression controlled by PAX4; VSX1; ZIC3.